Organism: Homo sapiens
Source: Harmonizome dataset CTD Gene-Disease Associations
Set type: disease
Association: gene-disease associations by manual literature curation
Measurement: association by literature curation

Genes (637):
ERCC6, MECP2, VDAC1, FOLR1, RPS6KA3, CRH, ABAT, FOS, BDNF, DRD2, MAPK1, MAPK3, CAT, BAX, DRD1, JUN, BCL2, EGR1, IL6, GRIN2A, RELA, TH, TNF, ABCB1, CASP3,
OPRM1, JUNB, MAPK8, GRIN2B, IL2, AKT1, GAD2, PPP1R1B, GRIN1, PENK, NR3C1, PRL, GABRG2, CYP3A4, GFAP, CYP2D6, PDYN, ADORA2A, GAD1, SOD1, CCL2, HMGCS1, VEGFA, CCND1, FOSB,
TAC1, SLC1A3, GRIA1, GABRA1, HTR1A, NFKB1, CREB1, IL1B, GSTP1, GSK3B, NEFH, GRIN2C, SLC1A2, SOD2, DUSP1, HOMER1, MDH1, HSPA5, GABRA4, TP53, GSTM1, NOS1, GAL, GPR88, DUSP6,
SLC6A3, ABCC3, CAMK2A, HTR2C, SLC22A2, GOT2, DDIT3, NPY, GRM1, MAOA, DRD4, KCNH2, NUPR1, SNCA, ALDH1A1, MMP9, NTRK2, GRIA2, IFNG, MAPT, GSTM3, FASN, LPL, PTGS2, ITPR1,
DLG4, CYP1A2, CDKN1A, CYP1B1, ME3, NOS2, AIFM1, GABRB3, TAGLN, ALAS1, CYCS, PDIA3, APP, CXCL8, KCNJ6, FN1, AACS, SLC1A5, CYP1A1, COX6C, IL10, HSD11B1, GLUL, POMC, TKT,
APRT, GLS2, CYP2E1, MAP2, ARC, FYN, SULT1A1, CCK, BCL2L11, ASNS, SLC18A2, VIM, FGF2, PDHB, SOCS2, TFRC, INHBE, SIGMAR1, CALM2, HMOX1, CYP3A5, GSTO1, PKLR, CDK5, DLAT,
ECH1, CX3CL1, UCHL1, CASP9, GSR, SLC7A5, NFKBIA, HSPA1A, HSPB1, KLF9, CTSB, OPRK1, NEFL, ATM, IDH3A, ACSL5, DRD3, CLPX, LSS, ARG2, BCL2L1, GCLM, UGT2B17, GRM5, CIDEA,
GABRA6, MAPK14, IL1A, OXT, SLC2A3, RGS8, NR1I2, PARP1, NOL3, ICAM1, UGT1A1, GRIA3, CAPZB, MT2A, HSPD1, ACACB, ADORA1, RGS9, CES2, TRH, BLVRB, OPRD1, CTNNB1, KCNJ3, HSPA8,
CDC14B, ACSL3, PRKCE, ALB, S100A8, GAPDH, MET, CHAT, ACAT2, GNAO1, CLTB, NQO1, CYBB, COCH, UBC, XDH, TGFB1, SYN2, GADD45A, TXN, NME1, NSF, SREBF1, NTF3, PLCE1,
LMO7, DNMT3B, ALDOC, MDM2, FOSL2, TGFB2, ATP5PD, GDNF, PTK2B, BAK1, COL1A1, CYP2B6, HSP90B1, NR1D1, NDUFV2, TNFSF10, CALM1, TGFBR1, OPRL1, CNR1, RASGRP1, ST13, AFMID, MMP13, LHB,
CXCL10, HSPB6, CES1, CCND2, JAK1, CYP51A1, NR3C2, IGFBP1, ACSL6, LEPR, PTGS1, MAPK9, ATF4, TPI1, GCLC, HIGD1A, SLC11A2, DDC, DHCR24, GPT, CPT1A, HIF1A, TSPO, NR1I3, FAS,
HMGCR, TAGLN3, EPHX1, CTSD, PDE4B, CREM, BHLHE40, PRKACA, PVALB, HSP90AA1, PCSK1N, ATF3, CAMK4, PRKCD, CALD1, NFE2L2, NAMPT, MSMO1, TUBA4A, GSTA4, SLC40A1, GALNS, HSPE1, SNAP25, INS,
NR2F1, NR4A1, FMO1, IDI1, MBP, DEPP1, TRHR, TMEM97, MTF2, STX1B, WIPI1, SLC16A1, COMT, MTOR, CASP12, GABRB1, SERPING1, PEBP1, CTSL, GNAI2, SULT2A1, GSTM2, PRKCA, EGFR, AP2B1,
LARGE1, FKBP14, CUX2, IL4, AVP, GSTA3, PRDX2, EGR2, LEP, SLC6A6, SLC39A14, NR0B2, AGPAT4, NRXN3, KIFC3, ACHE, SLC2A1, SLC1A4, TOMM70, MYL6, DDAH1, GPD2, CD36, TGFBR2, SLC27A3,
SNTG2, CALR, SC5D, GDF15, PLAT, ENO3, ATP2A2, RGS2, ADIPOR2, SPC25, TLR4, GRIK5, SLC32A1, IDH2, TNFRSF11B, NPPA, LPIN1, ALCAM, TYK2, SEMA6A, TENM3, REV1, SLC6A2, SLC17A6, GRIK2,
RETREG1, RPSA, PPP3CA, SLC27A2, E2F8, PER1, TMED5, GH1, ABCC2, SCG5, RRM2, SST, MSH6, RGS4, ABCG2, NME7, CCNB2, CFL1, TUBB, AFP, SLC20A2, NCALD, CAP2, ABCC6, GABRB2,
GPX3, LMNB1, PCP4L1, PMVK, ME1, FBXW9, NDRG1, PLP1, DDR2, GABRD, ATP5MC3, RAB4A, SERPINE1, COX7B, HEBP2, ARHGAP29, ABHD5, MME, HSD17B2, UGDH, CRYAB, ATF6, AP1S1, ATP6V1B2, HAL,
SLC22A7, RAB3D, COX6A1, MAG, RAB30, PCK1, CDC25A, TTR, CCL3, NPTXR, PHIP, GSTA2, GATA3, ACO1, TRIB3, SLC7A8, KCND2, GALE, PLA2G12A, TFDP2, BTG2, TXNRD1, EEF1A1, PER2, NFYB,
EDN1, ERN1, GRIP1, SLC22A3, CDKN2C, SCNN1A, DPYSL3, SYN1, GFRA2, ADCY5, EFNB1, GRINA, GAP43, MAP3K5, RET, IGF1, ENO2, VGF, NABP1, SLC13A2, TIMP2, FABP4, FABP5, CAMKK2, RAPGEF4,
ITGA7, SQSTM1, FDX1, MVK, AK3, BIN1, UNG, AGT, CASP8, HSF1, CYP27A1, ACLY, ALDH2, SLC35A3, GGT6, IGFBP2, FADS2, CYP24A1, DLG1, S100A4, GSK3A, GPX1, CMBL, YWHAH, CRIP2,
SLC6A4, CKB, ENPP2, KLF4, OTC, HMGB2, AKR7A3, PBX1, NOS3, ORM1, SELENOP, APOA4, MMP2, DDB2, GINS1, PIK3R3, NRP2, PDHA1, SLC39A10, COX5B, YWHAQ, RAF1, SLC13A3, CNOT6L, SRGN,
AP3S2, CSDC2, CITED2, GPR137C, FBXL3, B3GALNT2, NRP1, SLC10A1, DHCR7, RAMP2, COL12A1, ASPA, GPAT3, PSMA5, SLC23A2, ATP1B3, EIF2AK3, COX5A, GSS, THRA, PTN, PAK1, DCXR, LOXL1, CEL,
LDLR, NPRL3, ATG4B, ACP6, CXCL2, MRTFB, RNF152, SLC75A1, HSP90AB1, SPP1, GFRA1, PGK1, CDKN1C, SPDL1, TIMP1, CYB5A, TSC22D1, PRLR, NRG1, GCH1, MAPK15, FLT1, ADCYAP1, NSDHL, AK1,
CSRP2, HMGCS2, MAP2K1, OAT, KIFC1, MKI67, ATP1A2, BACH1, QARS, HPS1, TUBB1, CUBN, KIFC2, EPC2, ACAD8, SLC8B1, MAP1B, FDFT1, FOXO3, CCN2, DHFR, SQLE, PSMC4, SLC16A6, PSMA1,
FOXP1, AKR1D1, PDK4, HOXB9, CYP11A1, IGFBP5, LDB2, SERPINA3, VPS41, GNB1, GABBR1, NXPH3, TMEM63A, PRKAA2, ACOT1, PRNP, PDGFA, RARB, CYP2C19, PRIM1, PGF, ITGB5, JUND, HTR3A, LIN7C,
GJA1, PSMA2, FABP2, TSHZ2, PIK3R1, CAMK2B, CCNB1, PLTP, PVR, UBE2T, HSPA9, SSR4

Gene set: Psychomotor Disorders
Link: http://ctdbase.org/detail.go?type=disease&acc=MESH:D011596
